L-fuculokinase activity
Escherichia coli K-12, Gene Ontology annotations

Catalysis of the reaction: L-fuculose + ATP = L-fuculose 1-phosphate + ADP + 2 H+.

Identifier: GO:0008737
Parent terms: is a phosphotransferase activity, alcohol group as acceptor; is a carbohydrate kinase activity
Aspect: molecular function
Evidence codes: IBA biological aspect of ancestor; IDA direct assay; IEA electronic annotation

Genes annotated directly (1):
- fucK (L-fuculokinase): enables, IDA PMID:4323967; IEA; IBA
